Organism: Homo sapiens
Source: Harmonizome dataset GeneRIF Biological Term Annotations
Set type: biological term
Association: gene-biological term associations from literature-supported statements describing functions of genes
Measurement: association by literature curation

Genes (34):
MTHFR, IGFBP3, MBL2, TRB, SAMHD1, SLC6A4, DCX, ADIPOQ, KMT2A, COMT, IL13, AOC3, PTH, GH1, IGF2BP2, CYP1A1, IGF1, ANPEP, IGHE, FAS, PTHLH, TGFB1, EZH2, ADRB2, PORCN,
FOXC2, GSTM2, GSTP1, INS, FOXN1, NFKB1, CCL2, FLT4, AHRR

Gene list: utero
